# proton-transporting two-sector ATPase complex, proton-transporting domain

Organism: Candida tropicalis MYA-3404
Source: Gene Ontology annotations
Aspect: cellular component
Evidence codes: IEA electronic annotation

A protein complex that forms part of a proton-transporting two-sector ATPase complex and carries out proton transport across a membrane. The proton-transporting domain (F0, V0, or A0) includes integral and peripheral membrane proteins.

Genes annotated directly: part of, IEA (6):
- CTRG_00119 (H(+)-transporting V0 sector ATPase subunit d)
- CTRG_03603 (H(+)-transporting V0 sector ATPase subunit c'')
- CUP5 (H(+)-transporting V0 sector ATPase subunit c)
- STV1 (Stv1p)
- VMA11 (H(+)-transporting V0 sector ATPase subunit c')
- VPH1 (H(+)-transporting V0 sector ATPase subunit a)

Identifier: GO:0033177
Parent terms: is a membrane protein complex; part of proton-transporting two-sector ATPase complex
Child terms with annotated genes: proton-transporting V-type ATPase, V0 domain (6)
